microRNA set: Pgpep1
Species: Mus musculus
Database: miEAA, miRTarBase mature

microRNAs (7):
- mmu-miR-3065-5p
- mmu-miR-10a-5p
- mmu-miR-504-5p
- mmu-miR-339-5p
- mmu-miR-10b-5p
- mmu-miR-1192
- mmu-miR-495-3p
